GO term: segmentation
Species: Canis lupus familiaris
Database: Gene Ontology annotations
Description: The regionalization process that divides an organism or part of an organism into a series of semi-repetitive parts, or segments, often arranged along a longitudinal axis.
Identifier: GO:0035282
Parent terms: is a regionalization
Child terms with annotated genes: somitogenesis (11); blastoderm segmentation (13); segment specification (6); trunk segmentation (2)
Aspect: biological process
Evidence codes: IEA electronic annotation

Genes annotated directly (2):
- DLL4 (delta like canonical Notch ligand 4): involved in, IEA
- DVL2 (dishevelled segment polarity protein 2): involved in, IEA

Further genes annotated to more specific terms (29):
- FZD5 (frizzled class receptor 5)
- SEMA3C (semaphorin 3C)
- TDRD7 (tudor domain containing 7)
- COBL (cordon-bleu WH2 repeat protein)
- IRX3 (iroquois homeobox 3)
- SEMA3F (semaphorin 3F)
- NKX3-1 (NK3 homeobox 1)
- MESP2 (mesoderm posterior bHLH transcription factor 2)
- FOXC2 (forkhead box C2)
- NRP2 (neuropilin 2)
- TASOR (transcription activation suppressor)
- PLD6 (phospholipase D family member 6)
- CRB2 (crumbs cell polarity complex component 2)
- WNT5A (Wnt family member 5A)
- OSR1 (odd-skipped related transcription factor 1)
- TDRD6 (tudor domain containing 6)
- NEUROG1 (neurogenin 1)
- TDRD1 (tudor domain containing 1)
- FOXB1 (forkhead box B1)
- MESP1 (mesoderm posterior bHLH transcription factor 1)
- TBXT (T-box transcription factor T)
- MTF2 (metal response element binding transcription factor 2)
- TIGD5 (tigger transposable element derived 5)
- TDRD5 (tudor domain containing 5)
- TBX18 (T-box transcription factor 18)
- TAF10 (TATA-box binding protein associated factor 10)
- TIFAB (TIFA inhibitor)
- HES5 (hes family bHLH transcription factor 5)
- TDRKH (tudor and KH domain containing)
